Organism: Drosophila melanogaster
Source: FlyEnrichr library GO Biological Process GeneRIF Predicted zscore
Set type: genes predicted for the term from their co-expression with genes already linked to it

Genes (96):
- Acam (Androcam)
- Acer (Angiotensin-converting enzyme-related)
- Acsl (Acyl-CoA synthetase long-chain)
- Adh (Alcohol dehydrogenase)
- Alas (Aminolevulinate synthase)
- Aldh (Aldehyde dehydrogenase)
- ATP7 (ATP7)
- bb8 (big bubble 8)
- betaTub85D (beta-Tubulin at 85D)
- betaTub97EF (beta-Tubulin at 97EF)
- bgm (bubblegum)
- capu (cappuccino)
- Cdlc2 (Cytoplasmic dynein light chain 2)
- CG10298 (uncharacterized protein)
- CG33791 (uncharacterized protein)
- CG6178 (uncharacterized protein)
- CLIP-190 (Cytoplasmic linker protein 190)
- cry (cryptochrome)
- CSN1a (COP9 signalosome subunit 1a)
- Cul3 (Cullin 3)
- CYLD (Cylindromatosis)
- D2hgdh (D-2-hydroxyglutaric acid dehydrogenase)
- speck (speck)
- Desat1 (Desaturase 1)
- Diap2 (Death-associated inhibitor of apoptosis 2)
- Duba (Deubiquitinating enzyme A)
- eas (easily shocked)
- eIF4E3 (eukaryotic translation initiation factor 4E3)
- Eno (Enolase)
- Erk7 (Extracellularly regulated kinase 7)
- Est-6 (Esterase 6)
- exu (exuperantia)
- fbl (fumble)
- Fmo-2 (Flavin-containing monooxygenase 2)
- Gba1b (Glucocerebrosidase 1b)
- Gk1 (Glycerol kinase 1)
- Gpdh1 (Glycerol-3-phosphate dehydrogenase 1)
- HDAC6 (Histone deacetylase 6)
- hmw (hemingway)
- Hsp60C (Heat shock protein 60C)
- Idgf4 (Imaginal disc growth factor 4)
- Irk2 (Inwardly rectifying potassium channel 2)
- jar (jaguar)
- Kank (kank)
- kat-60L1 (katanin p60-like 1)
- kermit (kermit)
- Klp59C (Kinesin-like protein at 59C)
- Klp59D (Kinesin-like protein at 59D)
- knon (knotted onions)
- lobo (lost boys)
- loqs (loquacious)
- Lpin (Lipin)
- LpR1 (Lipophorin receptor 1)
- mAcon1 (Mitochondrial aconitase 1)
- Men (Malic enzyme)
- Mfe2 (peroxisomal Multifunctional enzyme type 2)
- mib2 (mind bomb 2)
- mil (milkah)
- mino (minotaur)
- Mlp84B (Muscle LIM protein at 84B)
- mlt (mulet)
- modSP (modular serine protease)
- Mpc1 (Mitochondrial pyruvate carrier)
- Mst77F (Male-specific transcript 77F)
- mxt (mextli)
- nec (necrotic)
- Nep4 (Neprilysin 4)
- Nha2 (Na[+]/H[+] hydrogen antiporter 2)
- Oda (Ornithine decarboxylase antizyme)
- orb2 (orb2)
- Pcyt2 (Phosphocholine cytidylyltransferase 2)
- Pdxk (Pyridoxal kinase)
- Pink1 (PTEN-induced putative kinase 1)
- PKD (Protein Kinase D)
- Pkd2 (Polycystic kidney disease 2)
- Prosalpha4T1 (Proteasome alpha4 subunit, Testis-specific 1)
- Prosalpha6T (Proteasome alpha6 subunit, Testis-specific)
- ProtB (Protamine B)
- pug (pugilist)
- RFeSP (Rieske iron-sulfur protein)
- Rhau (RHAU helicase)
- Root (Rootletin)
- Sac1 (Sac1 phosphatase)
- Sirt2 (Sirtuin 2)
- smp-30 (Senescence marker protein-30)
- Sod1 (Superoxide dismutase 1)
- SPE (Spatzle-Processing Enzyme)
- Spn42Dd (Serpin 42Dd)
- Srpk79D (Serine-arginine protein kinase at 79D)
- Taz (Tafazzin)
- toc (toucan)
- Tps1 (Trehalose-6-phosphate synthase 1)
- Ucp4C (Uncoupling protein 4C)
- wash (washout)
- whd (withered)
- yuri (yuri gagarin)

Gene set: citrate metabolic process (GO:0006101)
